membranoproliferative glomerulonephritis
Homo sapiens, GenCC gene-disease validity submissions

Identifier: MONDO:0002461

Genes (1):
- DGKE (diacylglycerol kinase epsilon): definitive (autosomal recessive, ClinGen) PMID:23274426 PMID:23542698
